GO0005604 basement membrane
Rattus norvegicus, miEAA, miRWalk GO mature

microRNAs (2):
- rno-miR-29b-3p
- rno-miR-124-3p
